Organism: Homo sapiens
Source: Harmonizome dataset COMPARTMENTS Curated Protein Localization Evidence Scores
Set type: cellular component
Association: protein-cellular component associations by integrating evidence from manual literature curation
Measurement: association by literature curation

Genes (9):
DMTN, ATP2A1, ATP2A2, ATP2A3, IRAG1, ITPR2, ITPR3, ITPR1, EHD1

Gene set: platelet dense tubular network membrane
The lipid bilayer surrounding the platelet dense tubular network. (Gene Ontology, GO_0031095)
